GO term: tricellular tight junction
Species: Mus musculus
Database: Gene Ontology annotations
Description: An specialized occluding junction where three epithelial cells meet. It is composed of a branching network of sealing strands that run perpendicularly to the bicellular tight junction at the point of contact between three epithelial cells in an epithelial sheet.
Identifier: GO:0061689
Parent terms: is a tight junction
Aspect: cellular component
Evidence codes: IBA biological aspect of ancestor; IDA direct assay; IEA electronic annotation; IMP mutant phenotype; ISO sequence orthology; ISS sequence or structural similarity

Genes annotated directly (4):
- Ildr1 (immunoglobulin-like domain containing receptor 1): located in, IMP PMID:25217574 | part of, IDA PMID:25822906
- Lsr (lipolysis stimulated lipoprotein receptor): is active in, IBA | located in, IDA (part of breast epithelium) PMID:21245199; IDA PMID:22671589; IDA PMID:25753034; IDA PMID:24889144
- Marveld2 (MARVEL (membrane-associating) domain containing 2): located in, IDA PMID:16365161; IDA PMID:17186462; IDA (part of breast epithelium) PMID:21245199; IDA PMID:23979167; 4 more
- Sipa1l3 (signal-induced proliferation-associated 1 like 3): located in, ISS; IEA; ISO
